Organism: Homo sapiens
Source: Harmonizome dataset CTD Gene-Chemical Interactions
Set type: chemical
Association: gene-chemical associations by manual literature curation
Measurement: association by literature curation

Genes (8):
- GFAP (glial fibrillary acidic protein)
- ORM1 (orosomucoid 1)
- IRS1 (insulin receptor substrate 1)
- CD68 (CD68 molecule)
- PHEX (phosphate regulating endopeptidase X-linked)
- IL33R (interleukin 33 receptor)
- PIK3R5 (phosphoinositide-3-kinase regulatory subunit 5)
- VEGFA (vascular endothelial growth factor A)

Gene set: propionic acid
Link: http://ctdbase.org/detail.go?type=chem&acc=C029658
